retrograde axonal transport
Canis lupus familiaris, Gene Ontology annotations

The directed movement of organelles or molecules along microtubules from the cell periphery toward the cell body in nerve cell axons.

Identifier: GO:0008090
Synonyms: retrograde axon cargo transport
Parent terms: is a axonal transport
Child terms with annotated genes: retrograde axonal transport of mitochondrion (1)
Aspect: biological process
Evidence codes: IBA biological aspect of ancestor; IEA electronic annotation

Genes annotated directly (3):
- DYNC1H1 (dynein cytoplasmic 1 heavy chain 1): involved in, IBA
- NEFL (neurofilament light chain): involved in, IEA
- TMEM108 (transmembrane protein 108): involved in, IEA

Further genes annotated to more specific terms (1):
- ACTR10 (actin related protein 10)
